Organism: Homo sapiens
Source: miEAA, NPInter precursor

microRNAs (4):
hsa-mir-181c hsa-mir-196a-2 hsa-mir-6838 hsa-mir-181d

microRNA set: FDXR
